OSBPL10 (Homo sapiens): relations recorded in curated interaction databases

OSBPL10 interacts with ALDOA (IntAct/BioGRID) [PMID 19615732]; AP2B1 (IntAct/BioGRID) [PMID 19615732]; ARF1 (BioGRID) [PMID 35844135]; ATG16L1 (BioGRID) [PMID 37689310]; BBS1 (BioGRID) [PMID 19615732]; CDC42 (BioGRID) [PMID 31871319]; CLINT1 (IntAct/BioGRID) [PMID 19615732]; CLPB (IntAct/BioGRID) [PMID 19615732]; CUL1 (IntAct/BioGRID) [PMID 19615732]; DET1 (BioGRID) [PMID 37689310]; DPP3 (IntAct) [PMID 19615732]; EEF1AKMT3 (BioGRID) [PMID 33961781]; HSPA1A (BioGRID) [PMID 32687490]; HSPA1B (BioGRID) [PMID 32687490]; HSPA7 (BioGRID) [PMID 32687490]; HSPA8 (BioGRID) [PMID 32687490]; HSPB8 (BioGRID) [PMID 33961781]; IFITM1 (BioGRID) [PMID 34709727]; IFITM3 (BioGRID) [PMID 34709727]; IKBKG (IntAct/BioGRID) [PMID 21988832]; INF2 (BioGRID) [PMID 33961781]; KCNE3 (BioGRID) [PMID 33961781]; KEAP1 (IntAct/BioGRID) [PMID 19615732]; KRAS (BioGRID) [PMID 30639242]; MDC1 (IntAct) [PMID 29656893].
OSBPL10 interacts with MMP2 (IntAct/BioGRID) [PMID 19615732]; MYO10 (BioGRID) [PMID 36861887]; NIPSNAP2 (IntAct/BioGRID) [PMID 19615732]; OSBPL11 (BioGRID) [PMID 35271311]; OSBPL9 (IntAct/BioGRID) [PMID 19615732, 22906437]; OTULINL (BioGRID) [PMID 31056421]; PCNT (IntAct/BioGRID) [PMID 30021884]; PGAM5 (IntAct/BioGRID) [PMID 19615732]; RAB11A (BioGRID) [PMID 34079125]; RAB5A (BioGRID) [PMID 34079125]; RAB7A (BioGRID) [PMID 34432599]; RAC1 (BioGRID) [PMID 31871319]; RAC2 (BioGRID) [PMID 31871319]; RHOA (BioGRID) [PMID 31871319]; RHOG (BioGRID) [PMID 31871319]; RHOH (BioGRID) [PMID 31871319]; SAP18 (IntAct/BioGRID) [PMID 19615732]; SEC61B (BioGRID) [PMID 32788342]; SNAP25 (BioGRID) [PMID 32734583]; SRRM2 (IntAct/BioGRID) [PMID 19615732]; TGOLN2 (IntAct/BioGRID) [PMID 29568061]; TRIM67 (BioGRID) [PMID 36215168]; UBXN6 (BioGRID) [PMID 33961781]; USP11 (IntAct/BioGRID) [PMID 19615732]; VAPA (IntAct/BioGRID) [PMID 26496610, 28514442, 33961781, 35271311].
OSBPL10 interacts with VAPB (IntAct/BioGRID) [PMID 24885147, 26186194, 28514442, 33961781, 35271311]; VIRMA (BioGRID) [PMID 29507755]; WRNIP1 (IntAct/BioGRID) [PMID 19615732]; YWHAG (IntAct/BioGRID) [PMID 36931259]; YWHAH (IntAct/BioGRID) [PMID 36931259]; ZC3H18 (IntAct/BioGRID) [PMID 19615732].
OSBPL10 is in a complex with OSBPL9 (IntAct) [PMID 14681455, 36071159, 36853333].